# Deferasirox

Organism: Homo sapiens
Source: DSigDB
Evidence: approved drug, PubChem bioassay activity

Targets (5):
- AR (androgen receptor): Ratio Potency (uM) 6.24205 uM; Potency 10.6822 uM
- ESR1 (estrogen receptor 1): Ratio Potency (uM) 9.52052 uM; Potency 16.9301 uM
- NR1H4 (nuclear receptor subfamily 1 group H member 4)
- NR3C1 (nuclear receptor subfamily 3 group C member 1)
- TDP1 (tyrosyl-DNA phosphodiesterase 1): Potency 21.136 uM
